Compounds and their targets, Probes & Drugs
Organism: Homo sapiens

PMID25666693-Compound-41: TRPV1 (biochemical pActivity 10.0; cellular pActivity 10.0)
PMID25666693-Compound-40: TRPV1 (biochemical pActivity 10.0; cellular pActivity 8.81)
Pyrrolidin-1-yl-thiourea: TRPV1 (biochemical pActivity 5.52); TRPV2 (biochemical pActivity 5.52); TRPV4 (biochemical pActivity 5.52)
PD179065: TRPV1 (biochemical pActivity 5.59)
PD181716: TRPV1 (biochemical pActivity 5.59)
PD093659: TRPV1 (biochemical pActivity 5.74; cellular pActivity 5.75)
DAVASAICIN: TRPV1 (biochemical pActivity 5.85; cellular pActivity 6.13)
PD217018: TRPV1 (biochemical pActivity 5.91)
BrP-LPA: TRPV1 (biochemical pActivity 5.96); LPAR1 (antagonist; biochemical pActivity 5.72); LPAR2 (antagonist; biochemical pActivity 6.47)
(1R,2S)-N-Oleoylcyclopropanolamide: TRPV1 (biochemical pActivity 5.99)
PD178343: TRPV1 (biochemical pActivity 6.13)
PD093162: TRPV1 (biochemical pActivity 6.15; cellular pActivity 5.96)
PD179463: TRPV1 (biochemical pActivity 6.22)
OLVANIL: TRPV1 (biochemical pActivity 6.34); SLC6A4 (biochemical pActivity 5.14)
OLVANIL: TRPV1 (biochemical pActivity 6.44); TRPV2 (biochemical pActivity 6.44); TRPV4 (biochemical pActivity 6.44)
PD093156: TRPV1 (biochemical pActivity 6.54; cellular pActivity 7.65)
ABT116: TRPV1 (biochemical pActivity 6.56; cellular pActivity 7.98)
PMID25666693-Compound-98: TRPV1 (biochemical pActivity 6.58; cellular pActivity 6.59)
NE-21610: TRPV1 (biochemical pActivity 6.6); TRPV2 (biochemical pActivity 6.6); TRPV4 (biochemical pActivity 6.6)
(1R,2S)-N-Arachidonoylcyclopropanolamide: TRPV1 (biochemical pActivity 6.76); CNR2 (biochemical pActivity 6.7); CNR1 (biochemical pActivity 7.64)
PD178951: TRPV1 (biochemical pActivity 6.77)
(S)-ABT-102: TRPV1 (biochemical pActivity 6.91)
PD179066: TRPV1 (biochemical pActivity 7.04)
PD242223: TRPV1 (biochemical pActivity 7.04)
PMID25666693-Compound-157: TRPV1 (biochemical pActivity 7.04; cellular pActivity 6.89)
PD178232: TRPV1 (biochemical pActivity 7.14)
A 784168: TRPV1 (biochemical pActivity 7.14; cellular pActivity 4.85)
PD186727: TRPV1 (biochemical pActivity 7.15); CNR2 (cellular pActivity 6.0); CNR1 (cellular pActivity 6.52)
PMID25666693-Compound-101: TRPV1 (biochemical pActivity 7.35; cellular pActivity 6.58)
PD093663: TRPV1 (biochemical pActivity 7.39; cellular pActivity 7.53)
RESINIFERATOXIN: TRPV1 (biochemical pActivity 7.4)
V116517: TRPV1 (biochemical pActivity 7.43; cellular pActivity 7.46)
SB-705498: TRPV1 (biochemical pActivity 7.49)
PMID25666693-Compound-105: TRPV1 (biochemical pActivity 7.52)
PD182332: TRPV1 (biochemical pActivity 7.52); TRPV2 (biochemical pActivity 7.52); TRPV4 (biochemical pActivity 7.52)
ZUCAPSAICIN: TRPV1 (biochemical pActivity 7.54)
PMID25666693-Compound-99: TRPV1 (biochemical pActivity 7.66; cellular pActivity 7.66)
PD129066: TRPV1 (biochemical pActivity 7.66; cellular pActivity 8.15)
PMID25666693-Compound-155: TRPV1 (biochemical pActivity 7.67; cellular pActivity 7.6)
SAB-953: TRPV1 (biochemical pActivity 7.75)
